# GOMF_MEDIUM_CHAIN_FATTY_ALDEHYDE_DEHYDROGENASE_NADPLUS_ACTIVITY

Organism: Homo sapiens
Source: MSigDB 2026.2.Hs, GO molecular function

medium-chain fatty aldehyde dehydrogenase (NAD+) activity

Members (9):
ALDH9A1 ALDH1B1 ALDH3B1 ALDH3A1 ALDH1A1 ALDH2 ALDH3A2 ALDH7A1 ALDH3B2

Exact source: GO:0052814
